Gene set: hypothalamic
Species: Homo sapiens
Database: Harmonizome dataset GeneRIF Biological Term Annotations
Set type: biological term
Association: gene-biological term associations from literature-supported statements describing functions of genes
Measurement: association by literature curation

Genes (63):
- AGRP (agouti related neuropeptide)
- AIP (AHR interacting HSP90 co-chaperone)
- APLN (apelin)
- AVP (arginine vasopressin)
- BDNF (brain derived neurotrophic factor)
- CARTPT (CART prepropeptide)
- CLU (clusterin)
- CNTF (ciliary neurotrophic factor)
- COL1A1 (collagen type I alpha 1 chain)
- CPT1C (carnitine palmitoyltransferase 1C)
- CRH (corticotropin releasing hormone)
- DCANP1 (dendritic cell associated nuclear protein 1)
- DCX (doublecortin)
- ESR1 (estrogen receptor 1)
- FASN (fatty acid synthase)
- FGFR1 (fibroblast growth factor receptor 1)
- GAL (galanin and GMAP prepropeptide)
- GH1 (growth hormone 1)
- GHRH (growth hormone releasing hormone)
- GHRL (ghrelin and obestatin prepropeptide)
- GHSR (growth hormone secretagogue receptor)
- GLI3 (GLI family zinc finger 3)
- GNRH1 (gonadotropin releasing hormone 1)
- GPR50 (G protein-coupled receptor 50)
- GRM1 (glutamate metabotropic receptor 1)
- HCRT (hypocretin neuropeptide precursor)
- HSD17B1 (hydroxysteroid 17-beta dehydrogenase 1)
- HSPD1 (heat shock protein family D (Hsp60) member 1)
- IGF1 (insulin like growth factor 1)
- INS (insulin)
- IPMK (inositol polyphosphate multikinase)
- KISS1 (KiSS-1 metastasis suppressor)
- LEP (leptin)
- LEPR (leptin receptor)
- LRP2 (LDL receptor related protein 2)
- MAP2K3 (mitogen-activated protein kinase kinase 3)
- NFKB1 (nuclear factor kappa B subunit 1)
- NHLH2 (nescient helix-loop-helix 2)
- NPPB (natriuretic peptide B)
- NPY (neuropeptide Y)
- NR5A1 (nuclear receptor subfamily 5 group A member 1)
- NUCB2 (nucleobindin 2)
- OXT (oxytocin/neurophysin I prepropeptide)
- PCSK1 (proprotein convertase subtilisin/kexin type 1)
- PCSK2 (proprotein convertase subtilisin/kexin type 2)
- PMCH (pro-melanin concentrating hormone)
- POMC (proopiomelanocortin)
- PPARGC1A (PPARG coactivator 1 alpha)
- PRL (prolactin)
- PTH1R (parathyroid hormone 1 receptor)
- PTHLH (parathyroid hormone like hormone)
- PYY (peptide YY)
- RETN (resistin)
- RPS6 (ribosomal protein S6)
- SCG3 (secretogranin III)
- SHH (sonic hedgehog signaling molecule)
- SOX2 (SRY-box transcription factor 2)
- STAT5A (signal transducer and activator of transcription 5A)
- STAT5B (signal transducer and activator of transcription 5B)
- TACR3 (tachykinin receptor 3)
- TGFB1 (transforming growth factor beta 1)
- TNFRSF11B (TNF receptor superfamily member 11b)
- VDR (vitamin D receptor)
